Pyruvate dehydrogenase kinase 1 (PDHK1)
Therapeutic Target Database, clinical trial target

Gene: PDK1
Synonyms: Pyruvate dehydrogenase kinase isoform 1; Pyruvate dehydrogenase (acetyl-transferring) kinase isozyme 1, mitochondrial; PDHK1; PDH kinase 1
Class: Kinase
EC number: EC 2.7.11.2
Function: Kinase that plays a key role in regulation of glucose and fatty acid metabolism and homeostasis via phosphorylation of the pyruvate dehydrogenase subunits PDHA1 and PDHA2. This inhibits pyruvate dehydrogenase activity, and thereby regulates metabolite flux through the tricarboxylic acid cycle, down-regulates aerobic respiration and inhibits the formation of acetyl-coenzyme A from pyruvate. Plays an important role in cellular responses to hypoxia and is important for cell proliferation under hypoxia. Protects cells against apoptosis in response to hypoxia and oxidative stress.

Drugs by highest clinical status
Phase 4: Dichloroacetate
Patented: Heteroaryl-carboxamide derivative 4 (inhibitor); Pyrazole derivative 61 (inhibitor); PMID25684022-Compound-WO2011137219 37(4-6) (inhibitor); Heteroaryl-carboxamide derivative 3 (inhibitor); Pyrimidine derivative 3 (inhibitor); Heterocyclic derivative 15 (inhibitor); Thieno[3,2-c]pyridine-7-carboxamide derivative 2 (inhibitor); Heteroaryl-carboxamide derivative 9 (inhibitor); Thiazole carboxamide derivative 24 (inhibitor); Heterocyclic derivative 12 (inhibitor); PMID25684022-Compound-US20120277229 41(1.3) (inhibitor); Heterocyclic derivative 17 (inhibitor); Thiazole carboxamide derivative 27 (inhibitor); PMID25684022-Compound-WO2008079988 (inhibitor); Pyridinone carboxamide derivative 1 (inhibitor); Heterocyclic derivative 4 (inhibitor); Thieno[3,2-c]pyridine-7-carboxamide derivative 1 (inhibitor); Thiazole carboxamide derivative 9 (inhibitor); PMID25684022-Compound-WO2009153313 (inhibitor); PMID25684022-Compound-US20120277229 40(1.2) (inhibitor); Thiazole carboxamide derivative 12 (inhibitor); PMID25684022-Compound-WO2004087707 (inhibitor); Benzimidazole and imidazopyridine derivative 1 (inhibitor); Thiazole carboxamide derivative 14 (inhibitor); PMID25684022-Compound-US20130053382 38(5-7) (inhibitor); Heterocyclic derivative 9 (inhibitor); Heterocyclic derivative 10 (inhibitor); Thiazole carboxamide derivative 11 (inhibitor); PMID25684022-Compound-US20130053382 36(3-5) (inhibitor); PMID25684022-Compound-US20120277229 45(1.5) (inhibitor); Thiazole carboxamide derivative 29 (inhibitor); PMID25684022-Compound-WO2008005457 (inhibitor); Heteroaryl-carboxamide derivative 2 (inhibitor); Thiazole carboxamide derivative 7 (inhibitor); Heterocyclic derivative 11 (inhibitor); PMID25684022-Compound-US20120277229 39(1.1) (inhibitor); Heterocyclic derivative 8 (inhibitor); Thiazole carboxamide derivative 20 (inhibitor); PMID25684022-Compound-WO2011137219 36(3-5) (inhibitor); PMID25684022-Compound-WO2010127754 (inhibitor); Indazole derivative 1 (inhibitor); Heterocyclic-carboxamide derivative 2 (inhibitor); Heterocyclic derivative 6 (inhibitor); Imidazo quinoline derivative 1 (inhibitor); Thiazole carboxamide derivative 16 (inhibitor); PMID25684022-Compound-WO2012135799 42(1.4) (inhibitor); Bis-indolylmaleimide derivative 1 (inhibitor); Thiazole carboxamide derivative 23 (inhibitor); Heterocyclic derivative 14 (inhibitor); Thiazole carboxamide derivative 18 (inhibitor); Heterocyclic derivative 18 (inhibitor); Thiazole carboxamide derivative 17 (inhibitor); Heteroaryl-carboxamide derivative 6 (inhibitor); Thiazole carboxamide derivative 19 (inhibitor); Thiazole carboxamide derivative 4 (inhibitor); Heteroaryl-carboxamide derivative 1 (inhibitor); Heterocyclic derivative 13 (inhibitor); Thiazole carboxamide derivative 2 (inhibitor); Pyrazolopyridines and imidazopyridine derivative 1 (inhibitor); Dibenzo [c,f]-[2,7]naphthyridine derivative 1 (inhibitor)
Patented: PMID25684022-Compound-WO2011137219 38(5-7) (inhibitor); Benzonaphthyridine derivative 2 (inhibitor); Heterocyclic derivative 5 (inhibitor); Thiazole carboxamide derivative 25 (inhibitor); Thiazole carboxamide derivative 10 (inhibitor); Thiazole carboxamide derivative 22 (inhibitor); Heteroaryl-carboxamide derivative 5 (inhibitor); PMID25684022-Compound-WO2008107444 (inhibitor); Heteroaryl-carboxamide derivative 7 (inhibitor); PMID25684022-Compound-WO2011137219 35(1-11) (inhibitor); Pyrimidinone derivative 1 (inhibitor); Thiazole carboxamide derivative 21 (inhibitor); Thiazole carboxamide derivative 8 (inhibitor); 1,2-dihydroindazolo[4,3-bc][1,5]benzoxazepine derivative 1 (inhibitor); Thiazole carboxamide derivative 1 (inhibitor); Thiazole carboxamide derivative 15 (inhibitor); Thiazole carboxamide derivative 28 (inhibitor); PMID25684022-Compound-WO2012135799 43(1.5) (inhibitor); Thiazole carboxamide derivative 3 (inhibitor); PMID25684022-Compound-US20120277229 44(1.4) (inhibitor); Heterocyclic derivative 16 (inhibitor); PMID25684022-Compound-WO2006015124 (inhibitor); Heterocyclic-carboxamide derivative 1 (inhibitor); PMID25684022-Compound-US20130053382 35(1-11) (inhibitor); Heteroaryl-carboxamide derivative 10 (inhibitor); Benzonaphthyridine derivative 1 (inhibitor); Thiazole carboxamide derivative 5 (inhibitor); Thiazole carboxamide derivative 26 (inhibitor); Heterocyclic derivative 7 (inhibitor); Heteroaryl-carboxamide derivative 8 (inhibitor); Heterocyclic derivative 19 (inhibitor); PMID25684022-Compound-US20130053382 37(4-6) (inhibitor); PMID25684022-Compound-EP20041486488 (inhibitor); Thiazole carboxamide derivative 30 (inhibitor); Thiazole carboxamide derivative 6 (inhibitor); Indolinone derivative 1 (inhibitor); Thiazole carboxamide derivative 13 (inhibitor); Pyrido[4,3-d]pyrimidin-5(6H)-one derivative 1 (inhibitor)
